Organism: Homo sapiens
Source: KEA3, STRING library
Content: functional partners from STRING

Associated proteins (1538):
A1BG-AS1, AAK1, AANAT, ABCA1, ABCC9, ABL1, ABL2, ABTB1, ACE, ACLY, ACO1, ACTA1, ACTA2, ACTB, ACTBL2, ACTC1, ACTG1, ACTG2, ACTR10, ACTR2, ADA2, ADAM9, ADAP1, ADCK1, ADCY1,
ADCY2, ADCY3, ADCY4, ADCY5, ADCY6, ADCY7, ADCY8, ADCY9, ADD1, ADD2, ADRA2A, ADRA2B, ADRA2C, ADRB1, ADRB2, AFAP1, AFG2A, AFG2B, AGA, AGER, AGK, AGTR1, AIF1, AIF1L, AJUBA,
AKAP13, AKR1B1, AKT1, AKT3, ALB, ALYREF, ANGPT2, ANK1, ANK2, ANK3, ANKAR, ANKDD1A, ANKDD1B, ANKEF1, ANKLE1, ANKRD16, ANKRD44, ANKRD53, ANKRD60, ANKRD61, ANKRD65, ANKS6, ANXA2, ANXA5, AP1G1,
AP1G2, AP2A1, AP2A2, AP2M1, AP4E1, APAF1, APOC3, APOE, APOL1, APPL1, APTX, AR, ARAF, ARF1, ARF3, ARF4, ARF5, ARF6, ARFGEF1, ARG1, ARHGAP11A, ARHGAP11B, ARHGAP19, ARHGAP27, ARHGAP29,
ARHGAP36, ARHGAP45, ARHGAP6, ARHGDIB, ARHGEF1, ARHGEF11, ARHGEF12, ARHGEF15, ARHGEF16, ARHGEF18, ARHGEF19, ARHGEF2, ARHGEF25, ARHGEF26, ARHGEF28, ARHGEF3, ARHGEF35, ARHGEF37, ARHGEF38, ARHGEF4, ARHGEF5, ARHGEF9, ARL1, ARL10, ARL11,
ARL13B, ARL14, ARL15, ARL16, ARL17A, ARL17B, ARL3, ARL4A, ARL4C, ARL4D, ARL5A, ARL5B, ARL5C, ARL6, ARL8A, ARL8B, ARL9, ARSA, ARSB, ART3, ASB7, ASMT, ATAD2B, ATM, ATP2B1,
ATR, ATXN1, ATXN10, AZU1, BAD, BAG3, BAK1, BARD1, BATF, BCAR1, BCKDK, BCL2A1, BCL2L1, BCL2L11, BCL2L2, BCL3, BCLAF1, BDKRB2, BDNF, BECN1, BHLHE41, BIN2, BLK, BMP2K, BMPER,
BOLA2, BOLA2B, BORCS8, BPI, BRAF, BRCA1, BRCA2, BTG2, BTK, C1QBP, C3, C6orf120, C9orf152, CA1, CABIN1, CABP1, CABP2, CABP4, CABP5, CABP7, CACNA1D, CALB1, CALB2, CALCA, CALM1,
CALM2, CALM3, CALML3, CALML4, CALML5, CALML6, CALN1, CAMK2D, CAMKK1, CAP1, CAPN13, CAPZB, CARD11, CARD16, CARD9, CARHSP1, CARM1, CASP1, CASP2, CASP3, CASP7, CASP8, CASP9, CAT, CAV1,
CAVIN3, CCDC47, CCL2, CCL5, CCN2, CCNA2, CCNB1, CCNB2, CCNB3, CCND1, CCNG1, CCNG2, CCNI, CCNI2, CCNO, CCNP, CCR1, CCR5, CCT2, CCT8, CD19, CD274, CD34, CD40, CD5,
CD68, CD70, CD74, CD83, CDC25A, CDC25B, CDC25C, CDC37, CDC42, CDCP1, CDH22, CDKN1A, CDKN2A, CDKN3, CEACAM1, CEBPB, CEL, CETN1, CETN2, CETN3, CETP, CFL1, CHAT, CHCHD3, CHCHD6,
CHD9, CHDH, CHEK2, CHKA, CHKB, CHN1, CHN2, CHP1, CHP2, CHUK, CIB1, CIB2, CIB3, CIB4, CIITA, CKM, CKMT2, CLDND1, CLEC10A, CLUH, CLXN, CNOT6, CNOT6L, CNOT7, CNP,
CNR1, CNTFR, COA7, COCH, COL1A1, CORO1A, COX7A2L, CPLANE2, CPNE9, CPPED1, CRB1, CRB2, CREB1, CREB3L2, CREB5, CREBBP, CREG1, CRELD2, CREM, CRIM1, CRK, CSK, CSNK1D, CSNK1G3, CTDNEP1,
CTDP1, CTDSP1, CTDSP2, CTDSPL, CTDSPL2, CTNNB1, CTPS1, CTPS2, CTSA, CTSC, CTSG, CTTN, CTTNBP2, CUL1, CUL3, CXCL11, CXCL12, CXCL8, CYB5R3, CYB5R4, CYBB, CYCS, CYTH1, DAAM1, DAAM2,
DAB2, DAB2IP, DAG1, DDIT3, DDOST, DECR1, DELE1, DES, DHX38, DHX58, DIABLO, DIRAS1, DIRAS2, DIRAS3, DIS3, DIS3L, DIS3L2, DMXL1, DMXL2, DNAJC11, DNAJC27, DNAJC3, DNASE1L3, DNER, DNMBP,
DNMT1, DNMT3A, DPP7, DRC8, DSN1, DTX1, DTX2, DTX4, DUSP1, DUSP10, DUSP12, DUSP13B, DUSP15, DUSP16, DUSP19, DUSP2, DUSP22, DUSP26, DUSP29, DUSP3, DUSP4, DUSP5, DUSP8, DVL2, DYNC1H1,
EBF1, ECHDC2, EDN1, EEF1A1, EEF2K, EFCAB11, EFCAB13, EFCAB3, EFCAB6, EFCAB7, EFCAB9, EFEMP1, EFHD2, EGF, EGFR, EGR1, EIF2S1, EIF5A, EIF5A2, EIF5AL1, ELANE, ELAVL1, ELMO1, EMP3, ENDOD1,
ENO1, ENO2, ENO3, ENO4, ENPP4, ENPP5, ENTPD5, EP300, EPB41, EPHA4, EPHB2, EPM2A, EPO, EPS15, EPS15L1, ERAS, ERCC2, ERCC3, ERCC6, ERGIC1, ESR1, ESR2, ESRRA, ETNK1, ETNK2,
EXOC3, EXOC3L1, EXOC3L2, EXOC3L4, EZH2, FA2H, FABP5, FAF2, FAM161A, FASLG, FASTKD4, FBH1, FBLIM1, FBXO25, FBXW7, FCER1G, FCGBP, FGD1, FGD2, FGD3, FGD4, FGF13, FGF2, FGR, FHDC1,
FHL1, FHL2, FHL3, FHL5, FKBP10, FKBP6, FLI1, FLOT2, FMN1, FMN2, FMNL1, FN1, FOS, FOXO3, FPGS, FRAS1, FRK, FSCN1, FTL, FUCA1, FUCA2, FYN, GAB2, GABRA1, GABRD,
GABRE, GADD45GIP1, GAK, GALNS, GALNT12, GALNT4, GALNTL5, GANAB, GANC, GAP43, GAPDH, GBX2, GCA, GDI2, GEM, GFRA2, GGH, GJA1, GLA, GLB1, GLI2, GLUL, GM2A, GMIP, GNA11,
GNA12, GNA13, GNA14, GNAI1, GNAI2, GNAO1, GNAQ, GNAZ, GNB1, GNB2, GNB3, GNB4, GNB5, GNG10, GNG11, GNG12, GNG13, GNG2, GNG3, GNG4, GNG5, GNG7, GNG8, GNGT1, GNGT2,
GNRH1, GNRHR, GNS, GOLGA5, GP6, GPN2, GPR151, GRB2, GRHL1, GRHL2, GRHL3, GRID2IP, GRK2, GRM4, GRM5, GRN, GSK3A, GSK3B, GUCA1A, GUCA1B, GUCA1C, GUSB, H1-1, H1-5, H2AZ1,
H2AZ2, H2BC12, H2BC12L, H2BC21, H3-3A, H3-3B, H3-7, H4C1, H4C11, H4C12, H4C13, H4C14, H4C15, H4C16, H4C2, H4C3, H4C4, H4C5, H4C6, H4C8, H4C9, HABP4, HACE1, HAVCR1, HCK,
HDAC1, HDAC2, HDAC4, HDAC5, HDAC6, HDAC9, HEBP2, HELZ2, HEXB, HFE, HIF1A, HMCN2, HMGA1, HMGB1, HMOX1, HMSD, HNRNPK, HPCA, HPCAL1, HPCAL4, HRAS, HRNR, HSF1, HSF2, HSF4,
HSFX1, HSFX2, HSP90AA1, HSP90AB1, HSP90B1, HSPA4, HSPA5, HSPB1, HSPB2, HSPB3, HUNK, IBTK, ICAM1, IDO1, IFIH1, IFNG, IFNGR1, IFNGR2, IGF1, IGF1R, IGLL5, IKBKB, IKBKE, IKBKG, IL17A,
IL1B, IL1R1, IL1RN, IL32, IL6, IL6ST, ILK, ILKAP, IMPDH1, INF2, INPP5A, INPP5D, INPPL1, INS, INSR, IP6K1, IP6K2, IP6K3, IPMK, IPO7, IRAK1, IRAK2, IRAK3, IRAK4, IREB2,
IRF2BP2, IRF5, IRF9, IRS1, IRS2, IRS4, IST1, ITGA6, ITGA7, ITGAV, ITGB2, ITGB4, ITGB7, ITIH2, ITIH3, ITIH4, ITIH5, ITIH6, ITPKA, ITPKB, ITPKC, ITPR1, ITSN1, ITSN2, IVL,
JAK1, JAK2, JTB, JUN, KBTBD8, KCNH1, KCNIP1, KCNIP2, KCNIP3, KCNIP4, KCNJ1, KCNJ4, KCNQ1, KCP, KDM1A, KEAP1, KIAA1217, KLF4, KLF5, KPNA2, KRAS, KREMEN1, KREMEN2, KRT8, LACTB,
LCK, LCP1, LDB3, LGALS9, LGALS9B, LGALS9C, LHX4-AS1, LIMCH1, LIMD1, LIMK1, LIMK2, LIMS1, LIMS2, LIMS3, LIMS4, LMCD1, LMNB1, LMNB2, LMO7, LPAR1, LPIN1, LPIN2, LPIN3, LPL, LPP,
LPXN, LRBA, LRP2BP, LRP6, LRRFIP1, LRRK2, LSG1, LTA, LTF, LYN, LYZ, MACF1, MADD, MAGED1, MAGT1, MALT1, MAN2B1, MAP2K1, MAP2K2, MAP2K3, MAP2K4, MAP2K5, MAP2K7, MAP3K1, MAP3K14,
MAP3K19, MAP3K2, MAP3K3, MAP4K1, MAP4K2, MAP4K3, MAPK1, MAPK10, MAPK11, MAPK12, MAPK13, MAPK14, MAPK15, MAPK3, MAPK4, MAPK6, MAPK7, MAPK8, MAPK9, MAPKAP1, MAPT, MARCKS, MARCKSL1, MAZ, MBP,
MCL1, MDM2, MEF2A, MEF2B, MEF2C, MEF2D, MELK, MEP1B, METTL4, MFAP3L, MIB1, MIB2, MISP, MLF1, MMACHC, MMP2, MMP9, MNDA, MON2, MPIG6B, MPO, MRAS, MRFAP1, MRI1, MRPL58,
MRPS7, MS4A1, MS4A2, MSR1, MTNR1A, MTOR, MUC1, MUC5AC, MUC5B, MUC6, MYBPC1, MYBPH, MYC, MYD88, MYH10, MYH6, MYH9, MYL1, MYL10, MYL11, MYL12A, MYL12B, MYL2, MYL3, MYL4,
MYL5, MYL6, MYL6B, MYL7, MYL9, MYO9A, MYO9B, MYOZ1, NANOS3, NAPRT, NBEA, NBEAL1, NBEAL2, NCALD, NCF1, NCF2, NCF4, NCOR1, NCS1, NDP, NEDD4L, NEFM, NET1, NFE2L2, NFIA,
NFIB, NFIC, NFKB1, NFKB2, NFKBIA, NFKBIB, NFKBIE, NGEF, NGF, NHLRC3, NIM1K, NLK, NLRC4, NLRX1, NMBR, NOD1, NONO, NOS1AP, NOS3, NOTCH1, NOTCH2, NOTCH2NLA, NOTCH3, NOX1, NPC1,
NPC2, NR0B2, NRAS, NRBP2, NTN1, NTNG1, NUCLEOLIN, NUMB, OAS1, OCM, OCM2, OPRD1, ORM2, OSM, OTOG, OTOGL, OXT, PA2G4, PABPC1, PABPC1L, PABPC1L2A, PABPC1L2B, PABPC3, PABPC4, PABPC4L,
PABPC5, PADI2, PAK1, PAK1IP1, PAK2, PAK3, PALM2AKAP2, PARP16, PASK, PAX3, PAXIP1, PC, PCSK2, PDCD2L, PDE1B, PDGFB, PDGFRB, PDK1, PDK2, PDK4, PDLIM1, PDLIM2, PDLIM3, PDLIM4, PDLIM5,
PDLIM7, PDP1, PDP2, PDPK1, PDYN, PEBP1, PELI1, PELI2, PFKFB2, PGAP2, PHB1, PHF13, PHLPP1, PHLPP2, PI3, PI4K2A, PI4K2B, PI4KA, PI4KB, PIAS3, PIDD1, PIGG, PIGT, PIK3C2A, PIK3C2B,
PIK3C2G, PIK3C3, PIK3CA, PIK3CB, PIK3CD, PIK3CG, PIK3R1, PIK3R2, PIK3R3, PIK3R5, PIKFYVE, PIM1, PIM2, PIM3, PIP4K2A, PIP4K2B, PIP4K2C, PIP5K1A, PIP5K1B, PIP5K1C, PIP5KL1, PISD, PITPNA, PITPNB, PITPNC1,
PITPNM1, PITPNM2, PITPNM3, PITRM1, PKIG, PKMYT1, PKP1, PLA2G4A, PLA2G6, PLAC8, PLAG1, PLCB1, PLCB2, PLCB3, PLCB4, PLCD1, PLCD3, PLCD4, PLCE1, PLCG1, PLCG2, PLCH1, PLCH2, PLCL1, PLCL2,
PLCXD2, PLCZ1, PLD1, PLD2, PLEK, PLEKHG5, PLEKHG6, PLEKHG7, PLEKHH2, PLS3, PLSCR1, PLSCR2, PLSCR3, PLTP, PNLIP, POMC, PON1, PON2, POTEE, POTEF, POTEI, POTEJ, POU2F1, PP2D1, PPARA,
PPEF1, PPEF2, PPID, PPM1A, PPM1B, PPM1D, PPM1E, PPM1F, PPM1G, PPM1K, PPM1L, PPM1N, PPP1CA, PPP1CB, PPP1CC, PPP1R12C, PPP1R7, PPP2CA, PPP2CB, PPP2R1A, PPP2R1B, PPP2R2A, PPP2R2B, PPP2R2C, PPP2R2D,
PPP2R5C, PPP3CA, PPP3CB, PPP3CC, PPP3R1, PPP3R2, PPP4C, PPP5C, PPP5D1P, PPP6C, PPTC7, PRDX2, PRDX6, PREX1, PREX2, PRICKLE1, PRICKLE2, PRICKLE3, PRICKLE4, PRKAA1, PRKAA2, PRKAR1A, PRKAR2A, PRKAR2B, PRKCA,
PRKCB, PRKCE, PRKCG, PRKCH, PRKCQ, PRKCZ, PRKD1, PRKD2, PRKDC, PRNP, PRP4K, PRPF31, PRR15L, PRR5L, PRRT2, PRRX2, PRSS3P2, PRTN3, PSAT1, PSMA6, PSMD1, PSME3IP1, PTEN, PTGES2, PTGES3,
PTGS2, PTK2, PTK2B, PTPA, PTPN18, PTPN22, PTPN6, PTPRA, PTPRC, PTPRD, PTPRF, PTPRM, PTPRT, PUS3, PVALB, PXN, PYCARD, PYGB, PYGL, QPRT, RAB11A, RAB11B, RAB12, RAB14, RAB25,
RAB2A, RAB2B, RAB33A, RAB39A, RAB39B, RAB42, RAB4A, RAB4B, RABL2A, RABL2B, RAC1, RAC2, RAC3, RACGAP1, RACK1, RAD54L2, RAF1, RAG1, RALA, RALB, RAMP3, RANBP10, RANBP9, RAP1A, RAP1B,
RAP2A, RAP2B, RAP2C, RARB, RASA1, RASAL2, RASAL3, RASD1, RASD2, RASGRP3, RASL10A, RASL10B, RASL11A, RASL11B, RASL12, RASSF3, RBCK1, RCC2, RCVRN, RELA, REM1, REM2, RERG, RERGL, RETN,
RGCC, RHBDL3, RHEB, RHEBL1, RHOA, RHOB, RHOBTB1, RHOBTB2, RHOBTB3, RHOC, RHOD, RHOF, RHOG, RHOH, RHOJ, RHOQ, RHOT1, RHOT2, RHOU, RHOV, RICTOR, RIPK1, RIPK3, RIPK4, RIT1,
RIT2, RNASE2, RNASE3, RNASEL, RNASET2, RND1, RND2, RND3, RNF152, ROBO3, ROCK1, RPL36, RPLP0, RPN1, RPN2, RPS14, RPS5, RPS6KA1, RPS6KB1, RPS6KB2, RPTOR, RRAD, RRAS, RRAS2, RSPH4A,
RSPH6A, RTF1, RTN4R, RUNX2, S100A7, S1PR4, SACK1G, SARM1, SCEL, SCGN, SCRIB, SDC2, SDC4, SDCBP, SEC13, SEL1L, SEL1L2, SEL1L3, SERPINA1, SERPINB3, SERPINB7, SERPINE1, SERPINF1, SETD2, SF3B1,
SFMBT1, SFMBT2, SFN, SGK1, SGK2, SGK3, SGPP2, SH2D1A, SH3PXD2A, SH3PXD2B, SHANK1, SHANK2, SHC1, SHH, SHMT1, SIN3A, SIRT1, SIRT5, SLAMF1, SLC18A2, SLC1A3, SLC1A4, SLC1A5, SLC1A6, SLC25A18,
SLC26A4, SLC32A1, SLC33A2, SLC36A1, SLC38A2, SLC38A3, SLC38A4, SLC38A6, SLC6A11, SLK, SMAD1, SMARCA2, SMARCA4, SMCHD1, SMG1, SMPD1, SMPD2, SNCA, SNRPD3, SNX13, SNX25, SOCS1, SOCS3, SOD2, SOD3,
SORD, SOS1, SOS2, SOSTDC1, SOX10, SP1, SP100, SP140, SP140L, SP3, SPATA13, SPATA21, SPHK1, SPI1, SPRY2, SPTAN1, SQSTM1, SRC, SRPK1, SRXN1, SSH1, SSH2, SSH3, ST8SIA2, ST8SIA5,
STAT1, STAT2, STAT3, STAT4, STAT5A, STAT5B, STK11, STK11IP, STK31, STK40, STT3A, STT3B, STX11, STXBP1, STXBP2, STXBP3, STYX, STYXL1, STYXL2, SUCLG1, SULT2B1, SUPT16H, SYBU, SYK, SYNGAP1,
SYNJ2, SYNPO2, SYNPO2L, SYNRG, TAB1, TACR1, TACR3, TAGLN, TANC1, TBXA2R, TECTA, TEDC2, TERT, TES, TESC, TF, TGFB1, TGFB1I1, TGFBR2, TGM1, TGM2, TH, TIAM1, TIAM2, TICAM1,
TIMM17A, TIMM17B, TIRAP, TKT, TLCD4, TLR2, TLR4, TMCC1, TMCC2, TMEM270, TMEM9, TNF, TNFAIP2, TNFRSF10A, TNFRSF13B, TNFRSF13C, TNFRSF17, TNFRSF1A, TNFRSF1B, TNFRSF25, TNFRSF4, TNFSF10, TNFSF13, TNFSF13B, TNIP1,
TNKS, TNKS2, TNNC1, TNNC2, TNNI3, TNS1, TOLLIP, TOP2A, TOP2B, TOP3A, TOP3B, TP53, TP53INP1, TP63, TP73, TPH1, TPT1, TRADD, TRAF6, TRAF7, TRAP1, TRAPPC1, TRAPPC13, TRIB1, TRIB2,
TRIB3, TRIM23, TRIM41, TRIM48, TRIP6, TRO, TRPA1, TRPM4, TRPV4, TRRAP, TSSK1B, TSSK2, TSSK3, TSSK4, TSSK6, TTR, TUBA3E, TUBB, TUBB4B, TUSC3, TXNDC5, TYK2, UBB, UBBP4, UBC,
UBE2B, UBE2D3, UBE2G2, UBE2S, UBLCP1, UCK1, UNC13D, USP10, USP18, USP28, USP32, USP41P, VASH1, VASH2, VAT1, VCP, VEGFA, VHL, VIM, VIT, VPS45, VPS51, VRK1, VRK2, VRK3,
VSNL1, VWCE, VWF, WDR31, WDR86, WDSUB1, WDTC1, WEE1, WEE2, WNT3A, WNT7B, WSCD1, WSCD2, WTIP, WWP1, XIAP, XPO1, XPO5, YES1, YWHAB, YWHAE, YWHAG, YWHAH, YWHAQ, YWHAZ,
ZAN, ZBTB35, ZBTB7B, ZCWPW2, ZFP36, ZMYND8, ZNF185, ZNF385B, ZNF488, ZNF812P, ZSCAN26, ZSCAN9, ZYX

Kinase: PRKCD (protein kinase C delta)
